Organism: Mus musculus
Source: DIANA-TarBase v9

Targets supported by HITS-CLIP (4):
- Nup58 (nucleoporin 58)
- Golt1b (golgi transport 1B)
- Agfg1 (ArfGAP with FG repeats 1)
- Kif5b (kinesin family member 5B)

microRNA: mmu-miR-6928-3p
